Gene list: RT112
Species: Homo sapiens
Database: Harmonizome dataset DepMap CRISPR Gene Dependency
Description: Bladder Urothelial Carcinoma cell line (Cancer Dependency Map)
Link: https://depmap.org/portal/cell_line/ACH-000473
Set type: cell line
Association: gene-cell line associations by sensitivity of cell line to gene knockdown
Measurement: relative cell proliferation

Genes (594):
METRNL FOXF2 ARHGDIG CLDND2 ZNF256 LRP10 FGFR3 CCL23 KRTAP21-2 FNDC11 NDST4 RS1 HES1 ADAM23 LY6D GRIN3B AJAP1 KBTBD13 TNFSF10 SH3PXD2B FAM24B POFUT1 CDHR3 DCAF8 ZNF419
SCGB3A1 EPOR RP1 PYY ADRB1 KIRREL3 RASL12 OR2G2 XCR1 STOML1 TSPAN18 TLE5 RIMBP2 RELCH SOX21 FBXL14 SIK2 PCDHB3 MAS1 MANSC1 SZRD1 KRTAP4-6 GRIN1 MOV10L1 KLHDC7A
RARG KYAT1 NMB KCND1 CRYBA2 B3GALT6 LTK TMCC1 HRH1 SLC6A16 CDH24 BCL2L2 H2BW1 FYCO1 CKAP2L EXD3 SLC45A2 ZNRF1 LTBP3 OTOL1 TUBAL3 KRT34 EEF1D RAET1G SHROOM3
RASEF RPH3AL NKX3-2 SLC34A1 DTX4 ANKHD1 MMP21 HCN3 SCRT2 C10orf88 FOXE3 PODXL2 FANK1 PTGER4 PRR32 CYP1B1 OR5H6 SLC2A6 PLAGL1 TTC22 C11orf52 ID1 RTKN KCNQ1 KIF7
SEMA3G CYTL1 MYO7B RXRA MT4 SPATC1L GXYLT1 ADAMTS13 ZDHHC13 PHYH COBLL1 INPP5B ALDH2 ZNF750 SOCS6 COL11A2 OR10H2 MBNL2 MAST3 SECTM1 WNT10B HNRNPH3 TXNDC11 NRL SYNDIG1
SLC35G3 SSR1 SSTR3 FANCD2OS FHL3 RAX2 GPSM3 ITGB7 FAM186B RHO RBMXL3 OR10A5 ITPR1 KRT19 MAFF TYSND1 FBXO7 UMOD DLX3 SLIT3 LCMT2 KCNH4 RGS12 GAST SPMIP5
TMEM163 CAPRIN1 FLT1 GIPC3 ZNF575 ZP1 OR2G6 ZNF599 RANBP9 S100A6 DYNLT4 DHDH SLCO3A1 TTLL10 CA5B C15orf40 ADORA2B LTBP2 PCDHB16 ALLC SPTBN4 SIGLEC7 B9D2 SYT17 INHBC
PNPLA5 C6orf120 TEX2 CNTNAP4 KRTAP10-1 CDK18 GADD45G ADORA1 RHOXF2 PSD FGFBP2 GLYR1 PDE9A KCNJ10 ADPGK DRAM1 BNC2 CFAP161 TM7SF2 CMKLR1 TMEM220 CRHR2 RNASE10 OLFM2 SYNPO
CFC1 KAZN PALM3 PSG9 XKR4 GRHL2 HIF3A TEKTL1 C2CD4B PRKX KRT2 HACD1 TASOR2 OR4B1 TLE3 RD3 ROBO4 DKK3 CLDN25 OR1J4 RFNG NME7 PRSS37 OR1J1 AK7
BTBD6 LRIT1 WFDC1 TRPM2 SAMD4A SPSB2 KLHL26 UCP1 SOCS2 LBX1 CD8A ZNF775 TMEM207 ITGB1BP2 CYBB GPR18 FLRT1 CLRN1 CSNK1G3 ZNF638 PMFBP1 ROBO2 PKDCC C1QTNF7 CHRNE
HDHD3 KIF1A NEUROG3 KRTAP13-3 NEU4 KRTAP10-8 CADPS PDE6A EXT2 ALG10 STS TMEM165 KLK14 SMTN C1orf21 C11orf91 ZNF689 ZC3HAV1L TXNRD2 LCE3A APOOL OR2A5 IL2RB C1orf115 GLIS2
EPHX3 CCDC160 BTBD17 CAMP ZFPM2 PPP1R1B ACTL7A ABCG8 TXLNG OTC TULP2 NEIL3 SMIM3 PIGY NELL2 TRAM1L1 ANKRD13D PEAK3 PIM1 ZNF440 MKRN3 TMED3 EXT1 PRPS1 SPEM2
GUCA2A SPMIP6 CDON DACT2 TPGS1 SSR4 NHLH2 XKR8 SERPINE1 NID2 FRG2B FAM25A ASB7 NTPCR DAB2IP SERPINE2 SLC10A4 ZFPM1 TUBA3E MIF4GD ERP27 FBLN7 MTARC1 CNKSR1 C1orf159
RNF141 POGLUT1 PPP3R2 CBX3 UBASH3A EREG FRS2 DLGAP3 SUSD6 DNMT3A VOPP1 FICD ARL5C TNFSF13 SYDE1 PRDM11 HAO2 PAGR1 PTPRN EFNA2 MARCKS CHKB RGS9BP ZNF467 RASAL3
SCARA5 SEPTIN12 DEFB1 TYROBP MMP15 RALY ARHGAP20 NEUROG1 BPHL RHPN1 CEP43 GSN KIFBP PABIR1 SERP2 CDK5R2 FPR2 LRRC18 CHST8 LAMA5 FAT1 EGFLAM PCDHGC5 GAA C2orf66
ZNF133 TFPT CCDC22 CLDN4 TOLLIP DCAF12L2 INSC CXCL16 FKBP1B CLEC14A ANTKMT NAF1 OR10J1 TRAP1 IRF2 FBXL7 SLC36A2 TLX1 RTN4RL1 MAP1LC3B FBXO47 CACNA1B HSF4 MBD1 CRELD1
H1-8 GRTP1 C8G MAPK8IP3 TMEM41B PADI4 RASA4 C5orf47 IL17REL STC1 MATN3 GPC2 SMURF1 LURAP1L UQCC4 ZNF541 PDE8B SLC9B2 FXYD1 LOXL3 FOXO3 CPLX1 OR10G7 ASXL3 MINDY2
NR1D1 OR6C1 REPIN1 ACAN N4BP1 PTCRA AQP3 NT5C CYP21A2 DGAT1 AVPR1A ZNF521 DISP1 CGA BLOC1S3 PLEK2 LRFN5 RYR1 APLNR NHERF4 KHNYN TTLL11 MUC4 FAM110B CHPF
MT1F CXCR2 SLC16A11 XKRX HCAR2 UBR2 SPATA32 NIF3L1 SIGLEC9 CXXC1 RFLNA PTAR1 POLR3D MADCAM1 OR4M1 PLTP SLC7A3 HABP4 PRR15L OR1C1 FZD10 FOXN1 SLC16A8 AMN AMIGO2
SOX18 RCN3 ISL2 IZUMO3 RAB3A THBS4 CLPS BCL6 TIE1 BABAM1 HR CYB5R1 DNAJC24 PFKL CRYBB1 DENND2A RBM47 CRIP3 TCTA LRCH4 IFNA14 LHX4 RHOD GDF10 KLF17
PDE6C PRSS33 KIF15 TMC2 CD1D ASIC3 SWI5 TNFSF11 ZNF691 MAP10 TMEM178A LGALS9B HS3ST3A1 SMIM10 HNRNPUL2 NECTIN4 SOS2 PRKCH COL18A1 FES MAGIX XG PROSER1 UNC5CL ATXN1L
ALKAL2 SLC32A1 GALT IGF2 GFRAL NHSL1 IRS1 CNMD PGM2L1 HSPB8 MPDU1 GPC6 IRX2 DENND6B DLK2 ESR1 CHD6 PCDH7 HLA-G ARFGEF3 GPR180 KDELR3 CEP85 HOXB3 SH3BP5L
IQCF3 UPK2 SLC26A9 GNMT KRTAP10-9 MIP PCDHAC2 CAMLG LYPD6 DCLK1 RIN3 ASIC4 DCLK3 GALNT5 SYTL4 EDF1 FMN1 SPANXB1 GJA4 DSG4 COL22A1 PTRH1 SCRIB EBI3 TMEM240
KCNU1 RAB35 SCGB1D2 ERICH6B HRK GALR1 ZNF615 HMGCL GTPBP2 SLC2A4 SZT2 SMCP GPATCH1 SCARF1 CBX6 UROC1 NCOR2 PRR35 TOR2A
